Episoriculus leucops: curated Gene Ontology annotations
Source: UniProt-GOA
Evidence codes: ISS sequence or structural similarity

mitochondrial inner membrane (cellular component, GO:0005743)
- MT-CYB (Cytochrome b): located in, ISS
